Gene set: transport (part 1 of 2)
Species: Homo sapiens
Database: Harmonizome dataset GO Biological Process Annotations 2015
Description: The directed movement of substances (such as macromolecules, small molecules, ions) into, out of or within a cell, or between cells, or within a multicellular organism by means of some agent such as a transporter or pore. (Gene Ontology, GO_0006810)
Link: http://amigo.geneontology.org/amigo/term/GO:0006810
Set type: biological process

Genes (3463):
TIMM13, P2RX3, ABCD4, SYS1, MVP, GPR143, DDX39A, RPAIN, NPM1, TIMM9, CD163L1, SPCS2, COL1A1, RAB4B, ATP5MGL, ACKR4, DNM2, SLC16A8, RUFY1, SSNA1, OAZ1, KPNB1, TRPV5, LRRC8D, KCNC4,
RPL26, RAB29, NOD2, CA9, ARFRP1, KCNMB4, RPN2, CLVS1, SLC6A19, ZMAT3, RNF126, PI4KB, ITSN1, CHRNA10, TPR, SLC43A3, GABRQ, SERPINA7, TIMM44, ATP12A, SLC25A37, DYNLRB1, CALHM3, MAP2K1, RAB11FIP1,
FNBP1, KCNQ4, MYO5A, BHLHA15, ANO6, ARHGEF9, RPS15, CXCR2, MITD1, COPG1, ZP4, SLC36A2, GHR, TMC8, SLC35F2, MYO6, SSR2, SLC30A6, BEST2, ABCA4, FKBP15, UBE2Q1, CHMP4C, MCOLN3, CSPG5,
TIMM17B, STAT3, MX2, SLC35F5, STEAP1B, LGI3, RAB6A, CYTH1, STXBP3, RHOB, SGSM2, PRKCZ, APBA3, AQP2, SYT11, ABCC12, ADM, SLC18A3, RAB3GAP2, PLA2G4A, LOXHD1, CCR7, SNX18, MYO10, STX1B,
VWF, GPLD1, AKTIP, RGPD1, KCNU1, RAB37, ACSL4, SPX, HTR3B, SPCS3, MRGPRX2, RPH3AL, THOC5, SIGLEC1, TOMM20L, VAMP4, HSPA9, ALB, ATP1A3, WDR35, DYNLL1, P2RX1, ACTN4, ADCY7, ACTR1A,
KCNJ13, YES1, STARD10, ATP6V0A1, TFRC, SLC25A2, KCNH4, GRIK1, COX7A2L, ADRA2A, MCL1, GLRA2, TMED2, PANX1, CPT2, GOLGA3, SLC39A14, SLC75A1, CLCN7, CACNG3, PACS1, COG4, SLC17A8, RFTN2, SCG3,
NBEAL2, SLC25A13, CA1, IQSEC2, ATP6V1B2, SMPD3, SEC31B, THOC7, SCN1A, SLC2A11, STX17, VIP, BTN3A2, RPL7, CYB5R4, IL1RAPL1, ACBD5, CCL19, GABRA6, STATH, CHERP, CCS, APBA1, RPL23, GRIN2C,
TPCN2, SLC25A22, TNFAIP2, SLC23A1, ATP8B2, SLC3A2, LRP5, MTERF4, SLC16A10, STX8, PLCZ1, PRELID3A, MYO1F, DDC, GET3, LLGL2, ATP10B, CCT7, SRSF10, EIF4A3, MCFD2, FGF10, VPS13D, PIKFYVE, AP2S1,
STRADB, FCHO1, SERP1, PEX3, CRAT, SLC16A4, TRPV6, SLC35A3, OXTR, KCNE2, ATP5ME, POU2F2, RAB11FIP3, SLC30A1, AP4E1, ACTR2, KCNJ3, FKBP4, KCNJ12, KCNJ6, SLC33A2, KCNV1, SLC44A2, TRAM2, RPS27A,
POM121, TAF7, MARCHF2, VPS13C, ENPP1, UCN, KCNJ8, CACNB3, PKD1, AP3B2, ACE, HFE, RAPGEF4, RPS15A, SEC22B, WAS, CLEC10A, NSF, RIMS2, PDGFB, TUBB2A, VTI1B, SLC1A4, SLC25A6, RPL13A,
CD40LG, SLC7A10, VPS51, SCP2, JPH1, CRHBP, EXOC8, HRH2, OS9, SYT12, SORT1, CCT6A, CPLX2, IFT56, COPA, RAB8A, CFL1, TRPV3, SLC4A3, C2CD4B, COX6C, PNLIP, SLC25A25, GBF1, VPS41,
CARTPT, SCG2, PIEZO2, ARL4D, ARV1, GGA2, RPS3, RAB8B, BET1, PCM1, KCNG2, LAPTM4A, TCIRG1, SLC30A10, DGKD, MACIR, AP5S1, COPG2, CKAP5, HRAS, UGT8, CHRNA4, ATOX1, BLOC1S5, TAP1,
LRRC8C, CDC42SE2, CAV3, ANK2, ITPR3, AQP6, ATL3, CAD, SLC5A6, CBLIF, SLC10A4, EXOC3L1, PMPCA, RHOT2, USF2, TNFSF13B, COX7B2, PAK1, SLC35E1, STEAP1, SCYL1, SLC25A51, ADGB, SPESP1, PLA2G5,
SLC22A16, STARD4, SCARA5, CLTA, GAD2, SLC22A17, HTR2B, SLC35F4, LDLR, NUP43, STXBP2, ATP6V0E2, BAX, STEAP2, SNCG, SLC5A9, SLC25A24, PLD2, SYK, GOLGA1, SLC19A4P, CHRM5, KCND1, PRKD1, SEC14L4,
SLC44A4, AKAP12, GCNT3, STEAP4, DHX38, PEX5, CACNB2, LAPTM4B, AP2A2, MGRN1, ILDR2, SLC22A12, TCN2, DYNLRB2, NUP88, TMC3, IBTK, MVB12A, VPS33B, SLC29A4, NLGN3, ATP11C, CDC7, EIF2AK3, FGB,
COX7C, ANO3, SPTBN5, INPPL1, HNRNPA1L2, KIF1A, STARD5, APOB, FURIN, IGF2BP2, HGS, CEP57, MFSD1, MLPH, SERINC3, SEC61A2, SNX32, IP6K2, STAM, AZIN2, NGB, KCNH1, SEC63, KNG1, RAB14,
FRAS1, MCU, CD24, DDIT3, NBEA, SYT5, CSNK1A1, HBG2, TRIM36, TCOF1, CATSPER4, SYT7, BDNF, CSNK1D, ATP8B4, TOMM22, RAB17, COMMD3, SLC9C1, ATP5F1B, NLRP3, SVOPL, SNAP29, CALHM5, SIDT1,
ANO5, SLC36A3, ATL2, DYNC1I2, CCHCR1, BSPRY, P2RX6, AP4S1, SLC38A2, CAMK2B, ARL3, SLC25A45, EIF2D, DNAJC15, SLC30A3, ACVR2B, PKD1L2, ACSL6, LRP2, ACBD3, HABP4, COX4I2, DUSP16, LRRC52, AQP7,
BAAT, GRPEL2, DCTN2, SNX4, F2RL1, SYT10, GABRR2, SRSF12, CFHR4, SLC37A1, DERL2, ATP13A1, NRP1, NCOA1, NPPB, KCNK10, KCNC2, NXF5, EPG5, SYPL2, SLC25A19, RPL31, RIMS4, ENG, MRC2,
RPL41, MTMR12, LCN10, COX7B, RPL39, SLC9A2, OPA1, EXOC1, ANXA3, LILRB1, CD14, BET1L, KXD1, TGFBRAP1, TSNARE1, COL4A1, RFFL, ATP4A, FABP5, LCN2, COG3, SLC20A2, USP33, SRP19, RBP7,
RAB3IL1, AGXT, ANXA1, SIX2, ADORA3, SH3D19, LDLRAD3, KCNH3, NME1, IGF2BP1, MOB4, NFKBIE, PLTP, TMED1, TSC1, COL3A1, RHOT1, SLC38A5, HPS1, CLCA2, VAMP5, TRAPPC3L, ZG16, NPY2R, SLC25A20,
CASR, HGF, GRK2, STXBP5, MRPL18, ARL4C, DOP1A, IPO5, SLC14A1, HOMER3, MPC2, TRPM6, AQP11, ABCC10, SLCO4A1, BLOC1S3, KLC3, CHMP2B, TRPM7, ABCG1, TOMM40, CHRNA6, KCNK18, XPO5, VCL,
SERINC1, RBSN, SLC10A5, NFATC1, CLTB, RHCE, CALU, PSD2, DISP1, SLC5A8, P2RY6, CACNA1D, ENSA, GJA10, CCT2, LRP1, ALS2, RHD, HNRNPA1, HPR, KCNA6, AGFG1, CUBN, CA3, RAB43,
DYNC1H1, IFIT1, NALCN, MYO5B, HK1, MILR1, AAK1, SLC50A1, SESN2, SLC39A5, AQP1, ADA, TIMM22, TFR2, LCA5, REP15, SLC10A1, TRAPPC5, MPPE1, CADPS2, SERAC1, ARF4, TAOK2, GGA1, RASSF9,
CD9, DENND5A, TMEM37, PHETA2, SLC18A2, TRPV2, CCT3, EIF5A2, SCO1, DNAJC5, VPS53, APOF, SPCS1, SCN3B, CACNA1B, FOLR2, LMAN1, HPS4, RAF1, TRIP10, KCNC1, UPF1, SOAT1, ASIC2, DTNBP1,
LRRK2, MSR1, SLC15A3, CASQ2, CA5B, SLCO1A2, PIK3CD, PRKCI, APBA2, CHRND, SLC5A4, NOL3, UQCRFS1, HEPHL1, HCK, CHRNB3, NUDT4, DHODH, PDIA6, MAPK9, CDK16, CEP41, SCO2, IPO11, SLC25A42,
MYO18A, KCNK12, PCLO, NECAP2, SCARF1, GCC1, TMCO6, OPRM1, SLC12A4, CPLX1, RPS4X, ATP2B4, VCP, DRD3, SEC62, SDF4, SLC22A8, RAB3B, CACNG1, KCNH2, VAMP2, FMN2, RAB34, NACAD, SSX2IP,
RASEF, SH3GL2, RAB27B, LRRC8E, TMPRSS15, YWHAH, CACNA2D4, SCAMP5, OSBPL1A, FXYD1, APOA1, LIN7B, ARID1A, DYNLT1, CEBPE, GRIA3, TCAF2, PARP4, ZP3, NOTCH1, KPNA4, ABCA7, SEC61A1, CPSF1, SLC25A47,
KCNE3, HRH3, STX10, EHD2, TTPA, SMAD3, CAMK2A, SLC35G1, NPTX1, LIPG, SNX19, CPLANE2, NSMAF, ATP6V1H, SGK2, ATP5MF, MTTP, GRIK2, NEFM, DOC2B, CHRM3, HTATIP2, PDCD6, ANK1, VMP1,
CLIC5, DENND2A, RPL19, ABCA3, ATP8A2, SLC33A1, MARCHF3, OTOF, CHRNA3, AKT2, HMOX1, SLC12A6, KCNS2, EMB, COX17, GLRA3, SLC26A11, RPS29, HBD, KCNT2, TMEM79, ABCG5, CEP131, NPR1, RPL34,
DAB2, VAMP8, RINT1, DBNL, ATG9A, ADORA1, G6PC3, CORO1C, MMRN1, G3BP2, PPID, SERINC5, SNX8, PROS1, MT-CYB, GPR155, APOL2, CD63, DENND3, GOPC, RPL26L1, SLC9A5, WASHC5, CCN2, ABCA10,
HAS2, CERK, SLC22A24, ATP1A4, BLOC1S2, DYNC1LI1, SRSF1, SLC39A4, TTC21B, ATP5F1E, SLC27A1, SLC36A1, NNAT, SLC30A5, NOP58, RPL7A, VPS4B, BCAS3, FBXO8, GPD1, TBC1D10B, SLC7A7, CDK5, SLC5A11, YWHAE,
TBC1D20, SNX27, MAMDC4, TMED10, ANO10, SRSF5, FABP3, RBM15B, TOMM7, CA13, ARMC1, RAMP1, NDC1, TREM1, CTTN, ABCB5, PKDREJ, TOMM40L, NUP37, MYADM, SLC25A33, SLC1A6, CLIP3, YWHAB, SLC29A3,
ARFGEF1, TRIM3, COX8A, AGAP1, AP1S2, SLC2A2, NEUROD1, RPH3A, XBP1, SLC26A9, AP1G1, ERO1A, COG1, GFER, RAB24, CHRNG, MON2, RPS12, GOSR1, CYB561, LAT2, SET, HK2, NMB, SRPRA,
SLC23A3, CHMP4B, CCR5, NOX5, GRIN1, RAB9B, SUPT6H, GRIN3B, ABCB8, HMOX2, OPHN1, CKLF, ATP5MC3, DNAJC27, PLN, CPNE1, KCNQ2, DDX25, FXYD4, SLC25A36, HBG1, SLC6A18, SLCO2A1, EIF6, PLCG2,
SLC2A4, SNX33, NUP210, COPB2, RAB3C, SLC44A1, ABCC8, RAB39B, GRIN2A, QKI, ATP5MC1, HCN3, SLC16A1, ABCA9, SYNRG, EXOC3, GRIN3A, ZP2, TUBB4A, PTPRC, PSEN1, ELMOD1, EIF4E, SLC52A3, SLC2A1,
PEX2, RGPD2, LRSAM1, TGFB1, HTR3D, MED1, SLC2A6, SYN1, SIGMAR1, RAB7B, CLCN4, PLA2G3, ATP5F1A, SRSF11, RPS25, XCL1, SLC41A3, ANO4, UXT, VDR, RANBP3L, TOM1L1, POFUT3, SPIRE2, CDH17,
SPRN, PIK3R4, SLC26A6, CLEC4F, PLA2G10, RPS21, TXNIP, SH3GL3, TUBB4B, BICD2, RBFOX1, TNKS, SLC39A7, CHUK, KIF5A, CPLX3, KIF17, LRP3, RANBP1, PRKAB2, NLRC4, CYTH3, KCNMB3, SYT17, FCER1G,
COMMD1, SNX5, SLC26A5, PLEK, MAP1S, RNPS1, PRKACA, ADRB2, SORL1, ARL1, SLC27A4, SLC37A3, STRADA, NCBP1, NASP, VAPB, ATP9A, KIF16B, SLC27A6, EXOC3L2, SLC38A4, PDPN, CYB5A, SLC7A1, TTC8,
CFI, PACS2, SCN1B, PALM, HIKESHI, RPL36, PARD3, TMEM266, EXOC6, NUP93, ACTN2, UNC93B1, COG7, BNIP1, SLC35A1, SNX12, WASHC2A, NFKBIA, STXBP5L, RPN1, HAP1, RPS16, KCNK6, SLC6A12, VDAC3,
COX6A1, ERGIC3, ORM2, ATP6AP1L, CTNNB1, MYO1E, SLC7A6, MGARP, SLC35F3, GRK3, AP1S3, TMEM63A, SLC6A20, KRT18, ASGR1, SLC7A4, TRAPPC4, FTMT, NIPAL1, SNX20, RAB40C, RPS27, KCNA7, SFT2D3, PMPCB,
SEC31A, MFF, PCSK9, LZTS2, HRG, FXYD3, TMC5, KCND3, RAB1B, SCN11A, SFTPA1, MAPK8IP1, SLC52A1, CHMP4A, SLC35F1, NUP85, TBC1D10A, PITPNB, RPL4, SELP, FABP1, COXFA4, RFTN1, ZFPL1, LBP,
NUP35, FBLN5, TP53, FMR1, TGFB2, GULP1, AP5Z1, UPF3B, SLC9A9, CNNM2, HIF1A, HBZ, ATP5PB, UNC80, SYN3, PSD4, KCNA4, ARF1, IGF2BP3, KCNAB1, TIMP1, LRP1B, IPO13, KLHL12, HYAL2,
SLC16A3, CHIC1, BIN1, SMG6, CACNA2D2, FHIP1B, ABCA6, RAB11FIP2, VPS35L, NOX1, GPAT4, FYCO1, SYTL1, DDX19A, VPS18, GJA5, HTR3C, MFSD2A, TMED3, FKBP1B, GORASP1, SLC7A9, CA4, GABRB2, ABCA13,
RILP, VPS26C, PGBD1, BRSK2, SLC10A3, KCNIP3, IFT70A, CRACR2B, KCNE5, XPO7, ZC3H3, ASIC1, CDC50A, VRK2, RYR2, ABCC3, GABRA4, PRKAA2, SERP2, CLIC3, CANX, LGALS3BP, PSD, SERPINF2, SCFD1,
GABRA3, CELSR2, RPL32, PEX19, PIP5K1A, ARF6, ZDHHC3, NIPA2, PPP3CA, AQP10, KCNS3, FGF7, RYR3, RPS23, GRID2, ABCB11, SOAT2, DNAJC6, TSPOAP1, SCAMP4, NKD2, RAB40B, SLC29A1, SLC2A12, CAV1,
SLC17A2, TUBB3, CCL5, CHIC2, WNK4, PREB, STX19, KCNK17, CA2, COX8C, GJC2, STX12, GHSR, AP1B1, XCR1, TMED5, SLC45A3, SEC14L1, SCARB2, SLC30A9, RAB20, RHBDF2, CDC37, KIF1B, PLG,
FXYD5, MT-ATP6, RPL5, CLN3, RPL30, LIN7C, ATP8A1, WDFY3, VEGFB, THBS1, SPTBN4, CAMK1, ATXN1, AMBP, SLC46A3, SLC12A7, NCF1, SLC25A43, SLC25A26, CLIC2, SLC6A6, DOP1B, EPN2, RXRA, PITPNM3,
ZFYVE9, RAB19, SYTL3, SNX17, SLC18B1, SLC20A1, KIF5B, UPF3A, HTR2A, PAN3, SCN3A, NIPAL2, SLC31A2, SLC7A5, RABEP1, RGPD4, EXOC5, SLC26A7, OSTM1, RXRG, EDNRB, PPFIA2, SLC35A5, PITPNM2, TRAPPC11,
SLC22A1, KCNK4, UNC119B, RPS5, SLC39A8, MT3, NMU, SLC12A9, VPS9D1, KLF15, IFT27, CAMK4, RAB27A, AOC3, GIPC1, PRKAR2A, SLC36A4, UNC13A, CD6, ABCD2, NIPA1, SLCO1B3, SYNPR, ECT2, TOMM70,
ALDH5A1, VPS35, TP73, STAR, PPFIA1, SHROOM2, DYNLT3, RGPD8, TSG101, HID1, ARHGAP44, PRKCE, BLOC1S6, SLC35C1, ATP2B1, BCL3, ADCY1, CORO1A, ATP5F1C, REPS1, SLC25A38, PPBP, TRNT1, RACGAP1, SLC16A5,
GAPVD1, KCNV2, SDCBP2, GABARAP, RAB21, WNK1, OSBPL11, ANXA11, SLC19A2, PPP1R10, NUP155, SLC46A2, PKD2, SNX22, CACNA2D1, ANKRD27, CLTC, GABRR3, SLC17A4, TRAPPC2L, PEX14, DUOXA1, TTR, GLUL, PEX1,
CHRNB1, CACNA1G, APOBEC1, NUP205, KCNA10, CLIC4, CATSPER3, SRP9, AKAP6, RAB22A, PTPRG, IWS1, KIF18A, SLC39A3, SLC25A27, TRAPPC3, PEX12, KLC1, F8, RAB4A, ATP6V1E1, CACNA2D3, ATP6V1B1, CACNG4, PRL,
KPNA3, WHAMM, MC4R, SYNDIG1, CACNB4, GPM6A, MAPT, SLC35D2, NDUFA9, SLC15A5, SLC30A8, BLOC1S4, VPS28, SLC15A2, CPLX4, APOL4, GNPTAB, MAP6, CATSPER2, HEPH, COX4I1, POLR2D, DVL1, SLC26A2, SLC4A7,
AP3S2, GRM2, SORBS1, EDN1, CETP, IFT57, BTF3, MYC, MYL12A, GM2A, COLEC11, SVOP, ARL6IP1, LAPTM5, RPL12, SPNS1, COX6B1, CA5A, F2R, ADAMTS8, SLC6A2, DYNC2H1, SYNJ1, AQP9, DNAJC17,
TGFB3, VPS13B, LMAN2, PABPN1, RBP2, CLINT1, MLX, LMBR1L, SLC51A, LMAN2L, TRAM1, TOM1L2, CACNG5, APOC3, RPL23A, SLC32A1, GJA3, KDELR3, SYT16, BCL2, SLC16A12, SQSTM1, DYNC1I1, FYTTD1, MT-CO2,
FABP2, TMEM9, TMC1, HMGXB4, KCNAB2, TLK1, TBCD, SLC25A46, SLC15A1, OPTN, CD5, SLC22A9, MCUR1, TMEM115, PRSS12, MAPK1, STIM1, HSPA8, SLC25A16, SLN, MON1B, TRPC6, GRB2, ULK1, STX16,
SCNN1G, JAGN1, MAGI2, SERPINA1, EBP, SERPING1, COX5B, RALBP1, SLC8A2, PAFAH1B1, KCNMB2, KCNB2, CNGA3, ABCA8, TMEM165, RAB7A, RAB11A, ACD, HNF1A, CALHM2, HPN, ALOX15, HBM, LACRT, SLC27A5,
GAR1, YKT6, LRRC26, OSBPL6, NEDD4L, SLC34A3, SEC11C, SLC7A13, PDCD6IP, RTN2, MICALL1, TIMM23, NXT1, MT-CO3, SLC26A1, STX3, EQTN, COPB1, SLC4A4, SLC11A1, SCAMP2, GJA4, ZACN, VPS4A, SLC8A3,
MS4A2, CYTH4, BSG, REEP2, TIMM8A, ADCY2, UBL4A, ELANE, CA7, CHP2, PTPN23, SLC4A2, ROPN1B, ATP5MG, RAB2A, CRABP1, PRAF2, RERE, BBS1, SLC17A7, IREB2, TTPAL, SERPINE1, OBP2B, OR1D2,
SLC31A1, PEX16, ICMT, MB, HSPA5, STAP1, USP20, ATP6V1G1, ABCA12, ACKR2, PARK7, TUB, ADAMTS9, KCNMA1, MYBBP1A, PPIA, FGG, FFAR4, AGT, ENPP2, EVI5, RAB23, CILK1, ENPP3, SNAP91,
CNTN2, ATP2B2, NSRP1, NPFF, LAMP1, KCNA2, SNX25, RAB15, CDC42, SRGN, SLC38A1, WWP1, DNM3, MLXIP, RAB25, CDK2, BBIP1, PTGES2, PRKAR1B, PEA15, KCNE4, SRSF3, NOSTRIN, HCN1, ARF5,
PML, NPC1, NAGPA, MCUB, KIF3C, SLC14A2, LONP2, ARRB2, GJB2, KALRN, HGSNAT, GOLGA7, CCDC22, HIP1R, CRABP2, SLC39A1, BBS2, IFT46, LCK, CSNK1A1L, RPL10A, TRAF3IP2, IFT43, DNAJA1, ATG14,
SSR3, GRIK5, VTA1, IFT74, APPBP2, MICAL3, APP, ATP5PO, NHERF1, STARD3, MTX1, GPAM, SLC35A4, IQSEC1, CUTC, SLC71A2, RHCG, RPS7, TIMM8B, RPS2, RAP1A, IFT81, RANBP3, FABP4, MCOLN1,
SYT13, SLC25A3, SELENOS, FAM3B, CHKA, CDO1, SMAD2, PNPLA8, TTN, SENP2, CPNE6, DYNLT2, CA6, EGR2, SAR1A, IFNG, DNER, HK3, SNPH, NMT2, GLRB, LLGL1, DMTN, SNCA, IPO7,
VAPA, ADCY8, CHRNB2, ITGAV, SLC24A2, FTHL17, CERT1, SV2A, SEC24B, CRYM, ABCB9, CLCNKB, NECAB3, DDOST, CNNM3, IPO9, AFTPH, RAB2B, LRBA, SOD1, PTGDS, UQCR11, ARAP3, ICAM5, ARFGEF3,
APOA5, LRP10, TSPO, SLC4A9, BCAP29, NCBP2, TRPM8, LSG1, CUL3, RPL29, SEC23B, AP2M1, MCOLN2, SLC2A13, VDAC1, SLC39A13, SLC25A10, IPO8, EXOC7, SLC60A1, GLRA1, RPS18, SLC1A7, SLC25A31, TRPC1,
UQCRC1, SELENBP1, KLRF2, XPO4, LMF1, KCNS1, SFXN3, PANX3, CACNA1A, BUD13, SCARB1, SLC25A21, SLC6A9, ABCC9, PTTG1IP, UBE3A, ABCG2, VLDLR, GRID1, ANTXR2, NEURL1, MAGOHB, ATP2A3, APOO, TUBB1,
SLC28A2, SNX30, SLC24A1, SLC35H1, SCAMP1, TRAK2, SFT2D2, DUOXA2, CEACAM4, SEC16B, GABARAPL2, PSTPIP1, GOLT1A, CLCNKA, ANO2, WDR1, ALDOA, GABRR1, NBAS, ERGIC2, NCS1, AKAP13, TINAGL1, UNC13B, FIS1,
ABCC4, CNIH1, P2RX7, POLDIP3, RPL35, POLA2, ILDR1, TRPV1, HSPH1, PF4, F11R, ABCC6, SLC16A13, ENY2, SEC16A, CYCS, SYPL1, NACA2, ABCD3, PRKAG3, KATNB1, GC, ORAI1, CNGB1, KCNJ1
